# isoniazid

Organism: Homo sapiens
Source: Harmonizome dataset GeneRIF Biological Term Annotations
Set type: biological term
Association: gene-biological term associations from literature-supported statements describing functions of genes
Measurement: association by literature curation

Genes (8):
CEBPB CEBPD CYP1A2 CYP2C9 CYP2E1 CYP3A4 INHA NAT2
